Organism: Sus scrofa
Source: Gene Ontology annotations
Aspect: biological process
Evidence codes: IBA biological aspect of ancestor; IEA electronic annotation; ISS sequence or structural similarity

Genes annotated directly (4):
- DDX4 (DEAD-box helicase 4): involved in, ISS
- PNLDC1 (PARN like ribonuclease domain containing exonuclease 1): involved in, IEA
- TDRD9 (tudor domain containing 9): involved in, IEA
- MAEL (maelstrom spermatogenic transposon silencer): involved in, ISS; IBA

Genes annotated directly: involved in, IBA; IEA (7):
EXD1, FKBP6, HENMT1, PIWIL2, PLD6, TDRD1, TDRKH

Genes annotated directly: involved in, IBA (4):
- TDRD6 (tudor domain containing 6)
- PIWIL1 (piwi like RNA-mediated gene silencing 1)
- PIWIL3 (piwi like RNA-mediated gene silencing 3)
- TDRD7 (tudor domain containing 7)

Further genes annotated to more specific terms (2):
TDRD12, GTSF1

GO term: piRNA processing
A process leading to the generation of a functional piRNA. piRNAs (Piwi-associated RNAs) are a class of 24- to 30-nucleotide RNAs derived from repeat or complex DNA sequence elements and processed by a Dicer-independent mechanism.
Identifier: GO:0034587
Synonyms: piRNA biogenesis; PIWI-associated RNA biogenesis; PIWI-associated RNA processing
Parent terms: is a regulatory ncRNA processing
Child terms with annotated genes: secondary piRNA processing (3); primary piRNA processing (2)
